autosomal recessive intellectual developmental disorder 13
Rattus norvegicus, Rat Genome Database disease ontology annotations

An autosomal recessive intellectual developmental disorder that has material basis in homozygous mutation in the TRAPPC9 gene on chromosome 8q24.

Identifier: DOID:0081098
Synonyms: intellectual disability, autosomal recessive 13; INTELLECTUAL DISABILITY-OBESITY-BRAIN MALFORMATIONS-FACIAL DYSMORPHISM SYNDROME; mental retardation, autosomal recessive 13; MRT13; TRAPPC9-RELATED CONDITION; TRAPPC9-RELATED DISORDERS
Parent terms: is a autosomal recessive intellectual developmental disorder
Evidence codes: ISO sequence orthology

Genes annotated directly (1):
- Trappc9 (trafficking protein particle complex subunit 9): ISO from CTD; ISO from OMIM; ISO from ClinVar PMID:18414213
